Organism: Homo sapiens
Source: Harmonizome dataset GO Biological Process Annotations 2023
Set type: biological process
Association: gene-biological process associations from curated gene annotations
Measurement: association by literature curation

Genes (8):
ALOX12 ALOX12B ALOX15 ALOX5 ALOXE3 GPX1 GPX4 HPGD

Gene set: lipoxygenase pathway
The chemical reactions and pathways by which an unsaturated fatty acid (such as arachidonic acid or linolenic acid) is converted to other compounds, and in which the first step is hydroperoxide formation catalyzed by lipoxygenase. (Gene Ontology, GO_0019372)
Link: http://amigo.geneontology.org/amigo/term/GO_0019372
